Organism: Danio rerio
Source: Alliance of Genome Resources disease annotations
Evidence codes: IEA electronic annotation

Associated genes (1):
- arl2bp (ARF like GTPase 2 binding protein): implicated via orthology, IEA based on ARL2BP (Hsa), Arl2bp (Mmu)

Disease: retinitis pigmentosa with or without situs inversus
A retinitis pigmentosa that has material basis in mutation in the ARL2BP gene on chromosome 16q13.
Identifier: DOID:0110419
Synonyms: ARL2BP-RELATED CONDITION; retinitis pigmentosa 82; retinitis pigmentosa 82 with or without situs inversus; RP82
Parent terms: is a autosomal recessive disease; is a retinitis pigmentosa
